RBPMS
Homo sapiens, miEAA, NPInter precursor

microRNAs (8):
hsa-mir-148a, hsa-mir-194-2, hsa-mir-196a-2, hsa-mir-203a, hsa-mir-206, hsa-mir-222, hsa-mir-320a, hsa-mir-99a
